histone binding (GO:0042393)
Rattus norvegicus, miEAA, GO Annotations indirect mature

microRNAs (6):
rno-miR-200a-3p, rno-miR-138-5p, rno-miR-9a-5p, rno-miR-34a-5p, rno-miR-93-5p, rno-miR-140-5p
